Organism: Mus musculus
Source: miEAA, miRPathDB GO Cellular component mature

microRNAs (2):
mmu-miR-3964, mmu-miR-27a-5p

microRNA set: axon
